# ZNF419 (zinc finger protein 419)

Organism: Homo sapiens
Source: ChEA3 tissue library, pancreas
Content: genes co-expressed with the factor in samples of this tissue

Co-expressed genes (300):
ZNF557, ZNF527, ZNF891, RPP14, ZNF765, GPALPP1, ZNF26, MRPS17P1, AP4S1, ZNF529, ZNF665, RP11-111M22.2, ZNF383, NANOG, ZBTB8A, ZNF713, ZNF283, ZBTB8B, ZNF791, ZNF8, FAM227A, ZNF556, ZNF347, KIF6, SAG,
LRRC57, CFAP97D1, C2orf92, SEPTIN7P2, TCF23, TSPAN10, CRX, ZNF264, PDE6A, ZNF814, AGO3, CA5A, ZNF793, ZNF483, HYKK, ZNF554, LRIG2, CCDC122, ASB3, N4BP2L2, PPP5D1P, ZNF544, ARSG, ZNF101, ZNF7,
TMEM116, PSPN, ZNF426, CYP1A2, ZNF829, TMEM266, CCDC30, AC073065.3, CCL16, ZNF382, TYW5, ZNF549, SLC25A16, MYCBPAP, DNAL1, PINLYP, GTF2IRD2, CFAP74, MORN3, CEACAM22P, SLC60A2, INPP5B, OPHN1, FAM221A, BCAS4,
SFT2D2, C5AR2, TRIM73, SCAND2P, TIGD1, NPFFR1, SLC1A6, GK5, TVP23C, PUS7L, ODF2L, ZNF70, CRYBB2P1, L2HGDH, ZNF543, LINC02210, CYP4F8, HINFP, ZNF19, XPNPEP3, ATP1A4, KCNG4, GFOD2, MDM4, EFHC1,
FBXW12, TMEM192, C12orf76, RPS6KA5, OR7D2, ZNF506, IFT38, PLEKHD1, PCDHGA6, TMEM212, FCAR, CTD-2554C21.2, TIMM23B, KCTD19, NUBPL, KPNA5, DFFB, XKR5, C4orf36, ABHD1, SCAI, TSEN2, GUSBP2, CATSPERG, DRAXIN,
RAD51D, NPHP1, YIPF4, DMAC2L, ASPA, ZNF345, CTC-281F24.3, ADGRD2, SPATA17, IGHVII-30-43, PIGL, ZNF224, RPS6KL1, DNAAF1, DCDC1, RP11-307A17.2, OSGEP, DZANK1, DRC8, MAS1, ZNF844, EFCAB6, USP8, CSPG4P12, ZNF273,
SFXN2, STRC, WDPCP, ZNF555, ZNF37BP, SLC52A1, EXOSC6, CATSPER2, FRK, MTPAP, RP11-124L9.1, MYLK3, SLC13A4, SMG1P7, ORC4, SENP5, RP11-551L14.4, RNFT2, ZNF490, HLA-DQA1, IDO2, PXMP4, HAMP, ZNF548, NOPCHAP1,
SLC2A11, EFCAB11, LDHAL6CP, CNKSR3, ZC3H8, GSG1, SYNPO2L, XKR4, MAPKAPK5, PCBD2, LRRC2, CFAP69, PCDHGA8, PAAF1, GABPB2, HERC2P5, SPATA33, XKR9, MRNIP, ZNF788P, GOLGA2P5, METTL6, YAF2, RPAP2, ZNF250,
TRMT9B, ZNF611, HERC2P8, FBXL2, ASTN2, ALOX12P2, MTO1, HTN1, ZNF225, ZNF714, GYG2P1, CLN5, CYSLTR1, FGGY, SULT1B1, ATXN3, TMEM182, TMEM45A, C17orf75, SLC35E3, HELB, ZBTB25, ZNF774, PCDHA9, RP11-124L9.2,
ZNF280D, GSTO2, SLC27A5, UGGT2, DLEU1, CHST12, POU5F1B, SIAH1, CCDC169, NIBAN3, USHBP1, WDR73, FBXO24, DDHD1, ZBTB37, TBC1D32, ZNF431, MORC4, CTCFL, ZNF439, MYO15A, SLC51A, RP11-286N22.8, FSIP2, AC156455.2,
ADAM32, YWHAQP5, RNF222, CTD-2521M24.4, ZNF440, LCLAT1, GRM6, FAM221B, TCTN1, LRRC37B, KIAA1328, ZNF674, FTO, GLIPR1L2, PRSS27, ZNF385C, FAM228B, ZNF37A, SLC36A2, PRSS40A, KLHL33, SGK3, ADIPOQ, GRAMD4P3, ZKSCAN3,
POU5F2, FBXW10, COLEC12, HERC2P9, AP002962.1, CORIN, ZNF121, NRDE2, RYR3, HNRNPA1P54, ZNF471, CCDC27, BORCS8, DDX19A, TCEANC2, FAM241A, RIMS2, ZNF519, TMPRSS11BNL, BLOC1S6, RP11-153M7.3, TMEM78, NMNAT1, SRARP, IL12RB1
